Organism: Caenorhabditis elegans
Source: WormEnrichr library Phenotypes WormBase 2018
Set type: genes associated with a phenotype

Genes (16):
- exp-2 (BTB domain-containing protein)
- egl-30 (Guanine nucleotide-binding protein subunit alpha)
- unc-54 (Myosin-4)
- sup-9 (Two pore potassium channel protein sup-9)
- unc-60 (Actin-depolymerizing factor 2)
- unc-26 (Synaptojanin)
- unc-31 (Calcium-dependent secretion activator)
- unc-45 (UNC-45/Cro1/She4 central domain-containing protein)
- unc-52 (Basement membrane proteoglycan;Basement membrane-specific heparan sulfate proteoglycan core protein;Ig-like domain-containing protein)
- unc-15 (Paramyosin)
- unc-103 (Cyclic nucleotide-binding domain-containing protein;Potassium voltage-gated channel unc-103)
- egl-19 (Voltage-dependent L-type calcium channel subunit alpha)
- unc-87 (Protein unc-87)
- egl-36 (Potassium voltage-gated channel protein egl-36)
- smn-1 (Tudor domain-containing protein)
- egl-2 (Potassium voltage-gated channel protein eag)

Set: flaccid WBPhenotype:0000349
